regulation of skeletal muscle cell differentiation
Mus musculus, Gene Ontology annotations

Any process that modulates the frequency, rate or extent of skeletal muscle cell differentiation.

Identifier: GO:2001014
Parent terms: is a regulation of cell differentiation
Regulates: regulates skeletal muscle cell differentiation
Child terms with annotated genes: regulation of skeletal muscle fiber differentiation (4); negative regulation of skeletal muscle cell differentiation (9); positive regulation of skeletal muscle cell differentiation (9)
Aspect: biological process
Evidence codes: IBA biological aspect of ancestor; IDA direct assay; IEA electronic annotation; IMP mutant phenotype; ISO sequence orthology; ISS sequence or structural similarity

Genes annotated directly (7):
- Ddx17 (DEAD box helicase 17): involved in, ISS; IEA; ISO
- Six1 (sine oculis-related homeobox 1): involved in, IDA PMID:20696153
- Rbfox1 (RNA binding protein, fox-1 homolog (C. elegans) 1): acts upstream of or within, IMP (occurs in myoblast) PMID:23300487
- Uqcc2 (ubiquinol-cytochrome c reductase complex assembly factor 2): involved in, IMP PMID:22363741
- Nr1d2 (nuclear receptor subfamily 1, group D, member 2): involved in, IMP PMID:15623503
- Klhl41 (kelch-like 41): acts upstream of or within, IMP PMID:22562206 | involved in, IBA
- Ddx5 (DEAD box helicase 5): involved in, IMP PMID:17011493

Further genes annotated to more specific terms (19):
- Nln (neurolysin (metallopeptidase M3 family))
- Mir675 (microRNA 675)
- Kat8 (K(lysine) acetyltransferase 8)
- Capn3 (calpain 3)
- Rbm24 (RNA binding motif protein 24)
- Tbx1 (T-box 1)
- Mstn (myostatin)
- Mir669a-3 (microRNA 669a-3)
- Mef2c (myocyte enhancer factor 2C)
- Bmal1 (basic helix-loop-helix ARNT like 1)
- Cyp26b1 (cytochrome P450, family 26, subfamily b, polypeptide 1)
- Six4 (sine oculis-related homeobox 4)
- Myocd (myocardin)
- Ephb1 (Eph receptor B1)
- S100b (S100 protein, beta polypeptide, neural)
- Gpc1 (glypican 1)
- Akirin1 (akirin 1)
- Mcub (mitochondrial calcium uniporter dominant negative beta subunit)
- Mir669a-2 (microRNA 669a-2)
